Gene list: Brittle bone syndrome lethal type
Species: Homo sapiens
Database: Enrichr library Rare Diseases GeneRIF Gene Lists
Set type: genes associated with a disease
Resource: https://www.ncbi.nlm.nih.gov/gene/about-generif

Genes (12):
- COL1A1 (collagen type I alpha 1 chain)
- COL1A2 (collagen type I alpha 2 chain)
- CREB3L1 (cAMP responsive element binding protein 3 like 1)
- CRTAP (cartilage associated protein)
- EFEMP2 (EGF-like fibulin extracellular matrix protein 2)
- FGFR3 (fibroblast growth factor receptor 3)
- FKBP10 (FKBP prolyl isomerase 10)
- GPATCH8 (G-patch domain containing 8)
- P3H1 (prolyl 3-hydroxylase 1)
- PPIB (peptidylprolyl isomerase B)
- SERPINF1 (serpin family F member 1)
- SERPINH1 (serpin family H member 1)
